Relations of Homo sapiens NFS1 in MSigDB transcription factor motif sets, through Pathway Commons

NFS1 has its expression controlled by ELK1; FOXO4.